Organism: Drosophila melanogaster
Source: Alliance of Genome Resources disease annotations
Evidence codes: IEA electronic annotation

Associated genes (2):
- CG11034 (uncharacterized protein): implicated via orthology, IEA based on DPP4 (Hsa), Dpp4 (Mmu); IEA based on DPP4 (Hsa)
- ome (omega): implicated via orthology, IEA based on DPP4 (Hsa)

Disease: Middle East respiratory syndrome
A Coronavirus infectious disease that is characterized by severe respiratory illness, including fever, cough, and shortness of breath and that has material basis in Middle East respiratory syndrome-related coronavirus (MERS-CoV, Betacoronavirus cameli).
Identifier: DOID:0080642
Synonyms: MERS; MERS (Middle East respiratory syndrome)
Parent terms: is a Coronavirus infectious disease
